SON (SON DNA and RNA binding protein)
Homo sapiens, ChEA3 tissue library, circulatory

Content: genes co-expressed with the factor in samples of this tissue

Co-expressed genes (300):
SETD2, KMT2E, ANKRD12, EPC1, ANKHD1, BRD10, CSPP1, PRRC2C, NBPF9, CCL22, ARAP2, ARID4B, ARID4A, TBC1D15, RSF1, CEP135, SGK3, OR7E94P, CLEC2D, FNBP4, HAUS3, CCNT2, LAIR1, RSBN1L, RP11-347C12.1,
RP11-551L14.4, IL12RB1, TRIM52, SIRT1, BOD1L1, ZNF585A, GCC2, DHX36, AUTS2, RNF125, PAG1, AC004813.1, NBPF12, GNRHR2, TNRC6C, ELF1, YAF2, FAM133B, RCSD1, ENPP6, RALGAPA1, ASXL2, SYTL1, TUT4, RASSF5,
PIK3R5, CD6, SEMA4D, SCIMP, FGD3, CPVL, JMJD1C, GLCCI1, FCGR2A, GPR82, BCLAF1, GTSF1, S100A9, NBPF19, IRF8, AOAH, PTPN7, P2RY8, IL6R, OR7D2, SIGLEC8, BPTF, TESPA1, CCNL1, ARHGAP9,
ACBD7, TSC22D2, FGR, B2M, TRPM6, ZNF554, RP11-548H18.2, CFAP74, SLA, AC009060.1, SNX16, RBM48, STMND1, SAMSN1, SEC62, BTG1, ANKUB1, FTH1P4, MIER1, BEND2, CCR7, ANKRD44, LILRB4, RP1-76C18.1, PCF11,
RP11-507M3.1, HLA-DRA, AP006285.1, AP006285.2, ATCAY, SLAMF6, C2orf92, NBPF25P, ERN2, PTPRC, SIDT1, C6orf163, WAPL, BIRC3, WIPF1, SEMA4A, IL2RB, HAMP, SPOCK2, CNOT4, MRNIP, CD5, IL7R, HCK, GUSBP3,
IHO1, FTLP6, CD300A, NIPBL, ABHD13, BDP1, RPL30P13, RP13-130D24.1, LCOR, IL18, CYLD, SLFN12L, ZNF681, RPS15AP16, APBB1IP, ISG20, STAT4, ZNF326, MAP4K1, ZNF675, C2CD3, AK9, CREBRF, LSMEM1, CD22,
LRRFIP1, DUSP16, CTD-3236F5.1, RSBN1, FAM153A, GFI1B, ZNF33A, ITGAL, TPRG1, AP000687.1, SCAPER, FPR1, MS4A7, IQGAP2, CTC-209L16.1, RP11-544A12.5, IL2RG, TNFSF8, DENND4A, ATF7IP2, MNDA, CREM, HLA-DPA1, MGC2752, ARHGAP30,
SLAMF1, AC017081.1, AC017081.3, ADAM1B, CD53, AGBL4, CENATAC, BOLL, GPR183, TMEM239, ZNF800, RP11-55K22.2, HLA-DQB1, FAM177B, PLA2G2C, ICOS, AL691477.1, SLC9A4, FBXO11, BARX2, KAT2B, JAKMIP2, OR4A14P, ERO1B, MED15P9,
SPATA31A7, RP11-566K19.12, AKNA, RYBP, TMEM176B, RP11-153I24.5, MUC21, ITGB2, NPIPB4, AL596220.1, CAPN7, JAML, IL1RN, HERC2P8, LPO, RP11-331G2.6, TRAF3IP3, AC073657.1, MYO1F, SFMBT2, RP11-208P4.1, NCOR1, SECISBP2, TMEM220, CHD2,
AHI1, ALOX5AP, PLBD1, CCT6A3P, BIN2, CDH18, ATRX, PSTPIP1, CTD-2062F14.2, SPINK9, RP11-330L19.2, FTH1P10, PRP4K, SPN, ARHGAP15, ACOXL, ZNF181, ZNF331, FOSB, CST7, FAR2P3, SULT2A1, GZMH, PTPN2, UBE2D1,
ATF3, LILRB2, PRR23C, ZNF519, OFD1, MOG, C3AR1, SPMIP5, RP11-606M12.1, HERC2P5, SLIRP-OT1, PTH2R, ZNF43, RP11-8P13.1, MYO1G, THOC2, FHAD1, GPR132, LIN28B, CD52, MOB3B, RP4-633I8.3, PLXNC1, AC145141.1, CTD-2014B16.2,
CD69, RP11-360D2.2, FPR3, USP38, EVI2A, CYP17A1, IL21R, BAZ1A, CEP83, DOCK2, CCDC60, RGS22, CTB-63M22.1, RP11-134F2.7, IVNS1ABP, KIAA0586, ZNF136, AL645728.1, ZNF721, RP11-346C16.1, GUSBP2, NCF1, IRF4, CATIP, PPTC7
